# VAX2 (ventral anterior homeobox 2)

Organism: Homo sapiens
Source: ChEA3 tissue library, innate immunity
Content: genes co-expressed with the factor in samples of this tissue

Co-expressed genes (300):
SIX5, ATP6V1B1, MMP25, TBC1D13, ARHGEF17, SPINT2, CD1B, FSCN1, H6PD, NET1, ZER1, HYAL3, MOCOS, IGSF8, CCL22, GUCA2B, KIAA1671, AUH, RAB5B, LAMP3, PALLD, CD1E, LY75, CNOT10, NUB1,
ANO9, ZDHHC18, ANXA3, GPR157, MAP3K13, CD207, PPP1R14A, SEMA7A, CGN, CISH, C3orf18, TGFA, GUCA1A, TMCC2, EHHADH, HOMER2, ZBED10P, AP000351.13, RP3-339A18.3, LORICRIN, BMAL2, ZC3H7B, MINK1, MMP12, KCTD17,
BIRC3, SEMG2, AGFG2, ZBTB46, IL12B, CCL17, KB-1125A3.14, SCN11A, LAD1, CYP4Z1, MYO1C, IKZF4, MAOA, CSF2RB, MAPK11, MAP3K6, ADAM12, DPP9, YPEL5, PPP1R16A, KIF2A, BATF3, SNX18P26, DEPP1, TMEM185A,
PRPF38AP2, PITPNM1, SPRED2, SLCO5A1, IGHA2, TMEM102, TLE5, AGRN, LYPD3, TOMM34, NFIL3, KB-1125A3.13, TSC22D4, CASZ1, QSOX1, LSR, ADAM19, NPR1, RHO, MAP3K14, ANXA6, PANX2, KCNN1, MST1R, SMCO2,
RP11-757O6.6, GKN3P, L3MBTL4, DIPK1A, CBR3, RASSF4, KHDC1L, ESPNL, NUDT19P3, CBLN3, C17orf58, HMGN3, CABIN1, EPS8L1, P2RX3, TIAM1, FKBP1B, SPINT1, CD164L2, TTYH2, CDK2, NAV1, WNT5B, CREBL2, TNFRSF11B,
PRSS3, RAB30, CLDN1, TPRN, AP2A1, PLEKHA5, TIFAB, CD86, SLC9A5, GALNT18, ISYNA1, VTN, DCANP1, TACSTD2, PRRX2, PPP1R16B, LRRC61, CD1A, PFKL, IL13RA1, PBXIP1, SPR, ZBTB38, RFTN1, GLIS2,
ADAMTSL4, NECAP2, IZUMO4, NELFB, RAB33A, TBX18, GADD45A, GLS, NR2F6, ETV3, REPIN1, RAMP1, TOR4A, KDM2B, FAM135B, GSN, PPP2R3A, PVR, KCNK13, TXN, ZFP69, SLC27A3, VOPP1, EOLA2, GPR171,
NTN1, FOXE3, CYTIP, USP35, ARL6IP5, PACS1, DHRS11, PRAG1, TWSG1, TBC1D4, CCDC88B, AL513523.1, AL513523.2, ITPRIPL2, SYNGR3, DENND1B, PDLIM4, FOXD4L1, PEA15, CYYR1, CLIC2, RP11-5P18.10, HPS5, LONRF1, STK24P1,
CCNG2, IL4I1, NR4A3, TRABD2A, GIPC1, PRRT3, ANKRD33B, SPINDOC, ST3GAL2, UGP2, P3H2, PRRG4, BCL2L11, HPRT1, TMEM41A, FCN3, C1orf115, RP6-186E3.1, GPT, BCL9L, IGKV1-32, PFKP, C8orf82, SSH3, ANTXR2,
FZD2, MIR1199, RP11-229P13.27, SEPHS1, DUSP4, SLC44A1, SNX33, GRINA, MTHFR, VANGL1, ITPRIPL1, CDC42EP5, CGNL1, PRPS1, MID2, TRIM10, TAPT1, MOB3A, FAM131C, SULF2, STK4, FLOT2, GJD3, NAP1L1P3, SINHCAF,
MYO1G, FUT7, RASSF7, MTHFD2, TSKS, RP11-404O13.4, CLEC4F, PTPRO, TRIM15, LDHAP3, SREBF1, LMBR1L, HMG20B, MT1B, STK11, IGHA1, RHOF, C5orf15, SEMA4C, SLC30A4, RAB11FIP5, LRP10, IGLV3-29, GP1BA, ZNF775,
PLD2, IL17REL, PARM1, THNSL2, SRPX2, ARHGAP10, KIFC2, MED25, CLDN3, P4HA2, FOXQ1, TRAFD1, GYS1, EPS8L2, ABCA5, AVEN, RELB, RAB8B, NXPH3, TPRG1, UBE2F, FURIN, WNT5A, SPG11, QPRT
